# MP_ABNORMAL_COCHLEAR_OUTER_HAIR_CELL_MORPHOLOGY

Organism: Mus musculus
Source: MSigDB 2026.2.Mm, Mammalian Phenotype Ontology

any structural anomaly in the sensory cells of the organ of Corti which are in synaptic contact with sensory as well as efferent fibers of the auditory nerve; there are three rows of columnar outer hair cells largely surrounded by cortilymph and supporting phalangeal cells; the apical end of each cell is anchored to the cuticular plate and about 100 stereocilia arranged in a V-shaped pattern extend from the cell's surface through the cuticular plate into the tectorial membrane

Members (163):
Acan, Actb, Actg1, Adgrv1, Alg10, Ap1g1, Apoe, Atoh1, Atp2b2, Atp6v1b1, Atp8b1, Baiap2l2, Barhl1, Bbs1, Bbs4, Bdnf, Cachd1, Cacna1d, Casp3, Cdc14a, Cdh23, Cdkn1b, Cdkn2d, Celsr1, Chd7,
Chrna10, Chrna9, Cib2, Cldn11, Cldn14, Cldn9, Clic5, Clrn1, Cmah, Cobl, Col11a1, Crmp1, Cys1, Elmod3, Emx2, Ercc6, Ercc8, Espn, Espnl, Eya1, Fat4, Fgf20, Fgfr1, Fgfr3, Fscn2,
Fzd4, Gabra5, Gabrb2, Gabrb3, Gas2, Gata3, Gfi1, Gjb6, Gpsm2, Gpx1, Grid1, Grxcr1, Grxcr2, Gsdme, Hes1, Hes5, Hgf, Hoxb2, Hr, Igf1r, Ildr1, Jag1, Jag2, Kcne1, Kcnj10,
Kcnma1, Kcnq1, Kcnq4, Kit, Klc2, Ldhb, Lhfpl5, Lrp6, Map3k1, Marveld2, Mctp1, Mif, Mir96, Mkks, Mks1, Mpv17, Mpzl2, Msrb3, Myo15a, Myo3a, Myo6, Myo7a, Ndp, Nog, Notch1,
Nptn, Nr2f1, Ntrk2, Ocm, Osbpl2, Pax8, Pcdh15, Pdzd7, Pjvk, Pls1, Plscr5, Polg, Pou1f1, Pou3f4, Pou4f3, Ppip5k2, Prps1, Psap, Ptk7, Ptprq, Rdx, Rest, Ripor2, Ror2, S1pr2,
Scarb2, Sec24b, Slc12a2, Slc12a6, Slc12a7, Slc19a2, Slc26a4, Slc26a5, Slc44a2, Slc4a7, Slitrk6, Smpx, Sod1, Spry2, Strc, Sun1, Syne4, Synj2, Thra, Thrb, Tmc1, Tmem63b, Tmprss3, Tmtc4, Tomt,
Tprn, Triobp, Tshr, Tub, Ucn, Ush1c, Ush1g, Ush2a, Usp53, Vangl2, Wbp2, Wfs1, Whrn

Exact source: MP:0004399
